# glycogen metabolic process (GO:0005977)

Organism: Danio rerio
Source: FishEnrichr library GO Biological Process 2018
Set type: genes annotated to a Gene Ontology biological process

Genes (15):
ppp1r3cb, aglb, gys2, pygma, gbe1b, agla, ugp2a, ugp2b, gbe1a, pygb, pgm5, gys1, pygl, pygmb, pgm1
